GO term: atrioventricular valve formation
Species: Mus musculus
Database: Gene Ontology annotations
Description: The developmental process pertaining to the initial formation of the atrioventricular valve from unspecified parts. This process begins with the specific processes that contribute to the appearance of the discrete structure and ends when the structural rudiment is recognizable.
Identifier: GO:0003190
Synonyms: AV valve formation
Parent terms: is a heart valve formation; part of atrioventricular valve morphogenesis
Child terms with annotated genes: mitral valve formation (5); tricuspid valve formation (4)
Aspect: biological process
Evidence codes: IGI genetic interaction; IMP mutant phenotype; ISS sequence or structural similarity

Genes annotated directly (4):
- Gata4 (GATA binding protein 4): involved in, IGI with Smad4 PMID:21330551
- Hey1 (hairy/enhancer-of-split related with YRPW motif 1): involved in, IMP PMID:17259303
- Olfm1 (olfactomedin 1): involved in, ISS
- Smad4 (SMAD family member 4): involved in, IGI with Gata4 PMID:21330551

Further genes annotated to more specific terms (5):
- Dchs1 (dachsous cadherin related 1)
- Hey2 (hairy/enhancer-of-split related with YRPW motif 2)
- Notch1 (notch 1)
- Zfpm1 (zinc finger protein, multitype 1)
- Zfpm2 (zinc finger protein, multitype 2)
